Organism: Mus musculus
Source: miEAA, miRTarBase mature

microRNAs (3):
mmu-miR-124-3p, mmu-miR-582-5p, mmu-miR-692

microRNA set: Dmrta2
